Organism: Bos taurus
Source: Gene Ontology annotations
Aspect: biological process
Evidence codes: IEA electronic annotation

Genes annotated directly (3):
- MAP3K20 (mitogen-activated protein kinase kinase kinase 20): involved in, IEA
- MAPK11 (mitogen-activated protein kinase 11): involved in, IEA
- USP25 (ubiquitin specific peptidase 25): involved in, IEA

Further genes annotated to more specific terms (4):
- MAP3K13 (mitogen-activated protein kinase kinase kinase 13)
- MAPK13 (mitogen-activated protein kinase 13)
- MAPK3 (mitogen-activated protein kinase 3)
- TAOK2 (TAO kinase 2)

GO term: stress-activated protein kinase signaling cascade
The series of molecular signals in which a stress-activated protein kinase (SAPK) cascade relays a signal.
Identifier: GO:0031098
Synonyms: SAPK signaling pathway; SAPK signalling pathway; stress-activated protein kinase signaling pathway; stress-activated protein kinase signalling pathway
Parent terms: is a cellular response to stress; is a intracellular signal transduction
Child terms with annotated genes: stress-activated MAPK cascade (6)
